Organism: Homo sapiens
Source: MSigDB 2026.2.Hs, Reactome pathways

Members (104):
- ARID1A (AT-rich interaction domain 1A)
- CDH1 (cadherin 1)
- CTBP1 (C-terminal binding protein 1)
- CTBP2 (C-terminal binding protein 2)
- DNTTIP1 (deoxynucleotidyltransferase terminal interacting protein 1)
- EED (embryonic ectoderm development)
- EZH2 (enhancer of zeste 2 polycomb repressive complex 2 subunit)
- FOXA2 (forkhead box A2)
- FOXJ2 (forkhead box J2)
- FOXP2 (forkhead box P2)
- FOXQ1 (forkhead box Q1)
- H2AB1 (H2A.B variant histone 1)
- H2AC14 (H2A clustered histone 14)
- H2AC18 (H2A clustered histone 18)
- H2AC19 (H2A clustered histone 19)
- H2AC20 (H2A clustered histone 20)
- H2AC4 (H2A clustered histone 4)
- H2AC6 (H2A clustered histone 6)
- H2AC7 (H2A clustered histone 7)
- H2AC8 (H2A clustered histone 8)
- H2AJ (H2A.J histone)
- H2AX (H2A.X variant histone)
- H2AZ2 (H2A.Z variant histone 2)
- H2BC1 (H2B clustered histone 1)
- H2BC10 (H2B clustered histone 10)
- H2BC11 (H2B clustered histone 11)
- H2BC12 (H2B clustered histone 12)
- H2BC12L (H2B clustered histone 12 like)
- H2BC13 (H2B clustered histone 13)
- H2BC14 (H2B clustered histone 14)
- H2BC15 (H2B clustered histone 15)
- H2BC17 (H2B clustered histone 17)
- H2BC21 (H2B clustered histone 21)
- H2BC26 (H2B clustered histone 26)
- H2BC3 (H2B clustered histone 3)
- H2BC4 (H2B clustered histone 4)
- H2BC5 (H2B clustered histone 5)
- H2BC6 (H2B clustered histone 6)
- H2BC7 (H2B clustered histone 7)
- H2BC8 (H2B clustered histone 8)
- H2BC9 (H2B clustered histone 9)
- H3-3A (H3.3 histone A)
- H3-3B (H3.3 histone B)
- H3C1 (H3 clustered histone 1)
- H3C10 (H3 clustered histone 10)
- H3C11 (H3 clustered histone 11)
- H3C12 (H3 clustered histone 12)
- H3C13 (H3 clustered histone 13)
- H3C14 (H3 clustered histone 14)
- H3C15 (H3 clustered histone 15)
- H3C2 (H3 clustered histone 2)
- H3C3 (H3 clustered histone 3)
- H3C4 (H3 clustered histone 4)
- H3C6 (H3 clustered histone 6)
- H3C7 (H3 clustered histone 7)
- H3C8 (H3 clustered histone 8)
- H4C1 (H4 clustered histone 1)
- H4C11 (H4 clustered histone 11)
- H4C12 (H4 clustered histone 12)
- H4C13 (H4 clustered histone 13)
- H4C14 (H4 clustered histone 14)
- H4C15 (H4 clustered histone 15)
- H4C16 (H4 histone 16)
- H4C2 (H4 clustered histone 2)
- H4C3 (H4 clustered histone 3)
- H4C4 (H4 clustered histone 4)
- H4C5 (H4 clustered histone 5)
- H4C6 (H4 clustered histone 6)
- H4C8 (H4 clustered histone 8)
- H4C9 (H4 clustered histone 9)
- HDAC1 (histone deacetylase 1)
- HDAC2 (histone deacetylase 2)
- KDM1A (lysine demethylase 1A)
- KLF4 (KLF transcription factor 4)
- KLF9 (KLF transcription factor 9)
- KMT5A (lysine methyltransferase 5A)
- MAPK1 (mitogen-activated protein kinase 1)
- MAPK3 (mitogen-activated protein kinase 3)
- MCRIP1 (MAPK regulated corepressor interacting protein 1)
- MPHOSPH8 (M-phase phosphoprotein 8)
- PKM (pyruvate kinase M1/2)
- RB1 (RB transcriptional corepressor 1)
- RBBP4 (RB binding protein 4, chromatin remodeling factor)
- RBBP7 (RB binding protein 7, chromatin remodeling factor)
- SIRT1 (sirtuin 1)
- SMARCA4 (SWI/SNF related BAF chromatin remodeling complex subunit ATPase 4)
- SNAI1 (snail family transcriptional repressor 1)
- SNAI2 (snail family transcriptional repressor 2)
- SP1 (Sp1 transcription factor)
- STRAP (serine/threonine kinase receptor associated protein)
- SUZ12 (SUZ12 polycomb repressive complex 2 subunit)
- TCF12 (transcription factor 12)
- TCF3 (transcription factor 3)
- TFAP2A (transcription factor AP-2 alpha)
- TGIF2 (TGFB induced factor homeobox 2)
- TLE1 (TLE family member 1, transcriptional corepressor)
- TWIST1 (twist family bHLH transcription factor 1)
- TWIST2 (twist family bHLH transcription factor 2)
- WT1 (WT1 transcription factor)
- ZBTB33 (zinc finger and BTB domain containing 33)
- ZEB1 (zinc finger E-box binding homeobox 1)
- ZEB2 (zinc finger E-box binding homeobox 2)
- ZMYM2 (zinc finger MYM-type containing 2)
- ZNF217 (zinc finger protein 217)

Gene set: REACTOME_REGULATION_OF_CDH1_GENE_TRANSCRIPTION
Regulation of CDH1 Gene Transcription
Exact source: R-HSA-9764560
